Organism: Homo sapiens
Source: Harmonizome dataset HMDB Metabolites of Enzymes
Set type: metabolite
Association: protein-metabolite associations by manual literature curation
Measurement: association by literature curation

Genes (42):
ABHD4, ATP10A, ATP10B, ATP10D, ATP11A, ATP11B, ATP11C, ATP8A1, ATP8A2, ATP8B1, ATP8B2, ATP8B3, ATP8B4, ATP9A, CEPT1, NAPEPLD, PEBP1, PEBP4, PEMT, PISD, PLA2G10, PLA2G12B, PLA2G1B, PLA2G2D, PLA2G2E,
PLA2G2F, PLA2G3, PLA2G4A, PLA2G4B, PLA2G5, PLA2G6, PLD1, PLD2, PLD3, PLD4, PLSCR1, PLSCR2, PLSCR3, PLSCR4, PLSCR5, PLTP, SELENOI

Gene set: PE(24:1(15Z)/20:0)
Link: http://www.hmdb.ca/metabolites/HMDB09757
